Organism: Homo sapiens
Source: Human Phenotype Ontology gene annotations

Genes with this phenotype in their diseases (1):
- PNP (purine nucleoside phosphorylase): purine nucleoside phosphorylase deficiency (OMIM:613179, 1/1)

Phenotype: Elevated urinary guanosine level
The amount of guanosine in the urine, normalized for urine concentration, is above the upper limit of normal.
Identifier: HP:0040424
Parent terms: is a Abnormal urinary guanosine level
